Infantile spasms-psychomotor retardation-progressive brain atrophy-basal ganglia disease syndrome
Homo sapiens, Orphanet rare diseases and associated genes

A rare, genetic disorder of thiamine metabolism and transport characterized by infantile spasms progressing to symptomatic generalized or partial seizures, severe global developmental delay, progressive brain atrophy, and bilateral thalamic and basal ganglia lesions.

Identifier: ORPHA:263410
Parent terms: is a Disorder of thiamine metabolism and transport; is a Neurometabolic disease; is a Rare syndromic intellectual disability without multiple congenital anomalies/dysmorphic syndrome

Associated genes (1):
- SLC19A3 (solute carrier family 19 member 3): disease-causing germline mutation(s), PMID:21176162
